Organism: Homo sapiens
Source: Probes & Drugs

Targets (17):
- NR1I2 (nuclear receptor subfamily 1 group I member 2): biochemical pActivity 4.5; cellular pActivity 4.9
- RORC (RAR related orphan receptor C): biochemical pActivity 4.45
- TUBA1A (tubulin alpha 1a): stabiliser; biochemical pActivity 8.74; cellular pActivity 8.46; drug target
- TUBA1B (tubulin alpha 1b): stabiliser; biochemical pActivity 8.74; cellular pActivity 8.46; drug target
- TUBA1C (tubulin alpha 1c): stabiliser; biochemical pActivity 8.74; cellular pActivity 8.46; drug target
- TUBA3C (tubulin alpha 3c): stabiliser; biochemical pActivity 8.74; cellular pActivity 8.46; drug target
- TUBA3E (tubulin alpha 3e): stabiliser; biochemical pActivity 8.74; cellular pActivity 8.46; drug target
- TUBA4A (tubulin alpha 4a): stabiliser; biochemical pActivity 8.74; cellular pActivity 8.46; drug target
- TUBB (tubulin beta class I): stabiliser; biochemical pActivity 8.74; cellular pActivity 8.46; drug target
- TUBB1 (tubulin beta 1 class VI): stabiliser; biochemical pActivity 8.74; cellular pActivity 8.46; drug target
- TUBB2A (tubulin beta 2A class IIa): stabiliser; biochemical pActivity 8.74; cellular pActivity 8.46; drug target
- TUBB2B (tubulin beta 2B class IIb): stabiliser; biochemical pActivity 8.74; cellular pActivity 8.46; drug target
- TUBB3 (tubulin beta 3 class III): stabiliser; biochemical pActivity 8.74; cellular pActivity 8.46; drug target
- TUBB4A (tubulin beta 4A class IVa): stabiliser; biochemical pActivity 8.74; cellular pActivity 8.46; drug target
- TUBB4B (tubulin beta 4B class IVb): stabiliser; biochemical pActivity 8.74; cellular pActivity 8.46; drug target
- TUBB6 (tubulin beta 6 class V): stabiliser; biochemical pActivity 8.74; cellular pActivity 8.46; drug target
- TUBB8 (tubulin beta 8 class VIII): stabiliser; biochemical pActivity 8.74; cellular pActivity 8.46; drug target

Compound: PATUPILONE
